GO term: oxidoreductase activity, acting on paired donors, with incorporation or reduction of molecular oxygen
Species: Danio rerio
Database: Gene Ontology annotations
Description: Catalysis of an oxidation-reduction (redox) reaction in which hydrogen or electrons are transferred from each of two donors, and molecular oxygen is reduced or incorporated into a donor.
Identifier: GO:0016705
Parent terms: is a oxidoreductase activity
Child terms with annotated genes: cholesterol 25-hydroxylase activity (1); prostaglandin-endoperoxide synthase activity (2); steroid 7-alpha-hydroxylase activity (2); coumarin 7-hydroxylase activity (1); arachidonate monooxygenase activity (1); retinoic acid 4-hydroxylase activity (2); 2-oxoglutarate-dependent dioxygenase activity (58); oxidoreductase activity, acting on paired donors, with incorporation or reduction of molecular oxygen, NAD(P)H as one donor, and incorporation of one atom of oxygen (9); oxidoreductase activity, acting on paired donors, with incorporation or reduction of molecular oxygen, reduced flavin or flavoprotein as one donor, and incorporation of one atom of oxygen (39); oxidoreductase activity, acting on paired donors, with incorporation or reduction of molecular oxygen, reduced iron-sulfur protein as one donor, and incorporation of one atom of oxygen (4); oxidoreductase activity, acting on paired donors, with incorporation or reduction of molecular oxygen, reduced pteridine as one donor, and incorporation of one atom of oxygen (3); oxidoreductase activity, acting on paired donors, with incorporation or reduction of molecular oxygen, reduced ascorbate as one donor, and incorporation of one atom of oxygen (3); oxidoreductase activity, acting on paired donors, with incorporation or reduction of molecular oxygen, another compound as one donor, and incorporation of one atom of oxygen (11); oxidoreductase activity, acting on paired donors, with oxidation of a pair of donors resulting in the reduction of molecular oxygen to two molecules of water (6); deoxyhypusine monooxygenase activity (1); all-trans retinol 3,4-desaturase activity (1); all-trans retinal 3,4-desaturase activity (1); all-trans retinoic acid 3,4-desaturase activity (1); FAD-dependent H3K4me/H3K4me3 demethylase activity (2)
Aspect: molecular function
Evidence codes: IEA electronic annotation

Genes annotated directly: enables, IEA (70):
- coq6 (coenzyme Q6 monooxygenase)
- cyp11a1.2 (cytochrome P450 family 11 subfamily A member 1, tandem duplicate 2)
- cyp11c1 (cytochrome P450, family 11, subfamily C, polypeptide 1)
- cyp17a1 (cytochrome P450 family 17 subfamily A member 1)
- cyp19a1a (cytochrome P450 family 19 subfamily A member 1a)
- cyp19a1b (cytochrome P450 family 19 subfamily A member 1b)
- cyp1c2 (cytochrome P450, family 1, subfamily C, polypeptide 2)
- cyp20a1 (cytochrome P450 family 20 subfamily A member 1)
- cyp21a2 (cytochrome P450 family 21 subfamily A member 2)
- cyp26a1 (cytochrome P450 family 26 subfamily A member 1)
- cyp26b1 (cytochrome P450 family 26 subfamily B member 1)
- cyp27a1.1 (cytochrome P450, family 27, subfamily A, polypeptide 1.1)
- cyp27a1.2 (cytochrome P450, family 27, subfamily A, polypeptide 1, gene 2)
- cyp27a1.4 (cytochrome P450, family 27, subfamily A, polypeptide 1, gene 4)
- cyp27a2 (cytochrome P450 family 27 subfamily A member 2)
- cyp27a3 (cytochrome P450 family 27 subfamily A member 3)
- cyp27c1 (cytochrome P450 family 27 subfamily C member 1)
- cyp2aa11 (cytochrome P450, family 2, subfamily AA, polypeptide 11)
- cyp2aa12 (cytochrome P450, family 2, subfamily AA, polypeptide 12)
- cyp2aa4 (cytochrome P450, family 2, subfamily AA, polypeptide 4)
- cyp2aa6 (cytochrome P450, family 2, subfamily AA, polypeptide 6)
- cyp2aa7 (cytochrome P450, family 2, subfamily AA, polypeptide 7)
- cyp2aa8 (cytochrome P450, family 2, subfamily AA, polypeptide 8)
- cyp2ae1 (cytochrome P450, family 2, subfamily AE, polypeptide 1)
- cyp2j20 (cytochrome P450, family 2, subfamily J, polypeptide 20)
- cyp2k16 (cytochrome P450, family 2, subfamily K, polypeptide16)
- cyp2k18 (cytochrome P450, family 2, subfamily K, polypeptide 18)
- cyp2k19 (cytochrome P450, family 2, subfamily k, polypeptide 19)
- cyp2k20 (cytochrome P450, family 2, subfamily k, polypeptide 20)
- cyp2k21 (cytochrome P450, family 2, subfamily k, polypeptide 21)
- cyp2k22 (cytochrome P450, family 2, subfamily K, polypeptide 22)
- cyp2k6 (cytochrome P450, family 2, subfamily K, polypeptide 6)
- cyp2r1 (cytochrome P450 family 2 subfamily R member 1)
- cyp2u1 (cytochrome P450 family 2 subfamily U member 1)
- cyp2x10.2 (cytochrome P450, family 2, subfamily X, polypeptide 10.2)
- cyp2x7 (cytochrome P450, family 2, subfamily X, polypeptide 7)
- cyp39a1 (cytochrome P450 family 39 subfamily A member 1)
- cyp3a65 (cytochrome P450, family 3, subfamily A, polypeptide 65)
- cyp3c2 (cytochrome P450, family 3, subfamily c, polypeptide 2)
- cyp3c3 (cytochrome P450, family 3, subfamily c, polypeptide 3)
- cyp46a1.2 (cytochrome P450 family 46 subfamily A member 1, tandem duplicate 2)
- cyp46a1.3 (cytochrome P450 family 46 subfamily A member 1, tandem duplicate 3)
- cyp46a1.5 (cytochrome P450, family 46, subfamily A, polypeptide 1, tandem duplicate 5)
- cyp4t8 (cytochrome P450, family 4, subfamily T, polypeptide 8)
- cyp51a1 (cytochrome P450 family 51 subfamily A member 1)
- cyp7a1 (cytochrome P450 family 7 subfamily A member 1)
- cyp7a1b (cytochrome P450, family 7, subfamily A, polypeptide 1b)
- cyp7b1 (cytochrome P450 family 7 subfamily B member 1)
- cyp8b1.3 (cytochrome P450 family 8 subfamily B member 1, tandem duplicate 3)
- egln1a (egl-9 family hypoxia inducible factor 1a)
- egln1b (egl-9 family hypoxia inducible factor 1b)
- egln2 (egl-9 family hypoxia inducible factor 2)
- egln3 (egl-9 family hypoxia inducible factor 3)
- ogfod1 (2-oxoglutarate and iron-dependent oxygenase domain containing 1)
- ogfod2 (2-oxoglutarate and iron-dependent oxygenase domain containing 2)
- ogfod3 (2-oxoglutarate and iron dependent oxygenase domain containing 3)
- p3h1 (prolyl 3-hydroxylase 1)
- p3h2 (prolyl 3-hydroxylase 2)
- p3h3 (prolyl 3-hydroxylase 3)
- p4ha1a (prolyl 4-hydroxylase, alpha polypeptide I a)
- p4ha1b (prolyl 4-hydroxylase, alpha polypeptide I b)
- p4ha2 (procollagen-proline, 2-oxoglutarate 4-dioxygenase (proline 4-hydroxylase), alpha polypeptide 2)
- p4ha3 (prolyl 4-hydroxylase, alpha polypeptide III)
- p4htmb (prolyl 4-hydroxylase, transmembrane b)
- plod1a (procollagen-lysine, 2-oxoglutarate 5-dioxygenase 1a)
- ptgis (prostaglandin I2 (prostacyclin) synthase)
- tbxas1 (thromboxane A synthase 1 (platelet))
- zgc:101048 (zgc:101048)
- zgc:136333 (zgc:136333)
- zgc:152670 (zgc:152670)

Further genes annotated to more specific terms (79):
- agmo (alkylglycerol monooxygenase)
- alkbh2 (alkB homolog 2, alpha-ketoglutarate dependent dioxygenase)
- alkbh3 (alkB homolog 3, alpha-ketoglutarate dependent dioxygenase)
- alkbh4 (alkB homolog 4, lysine demethylase)
- alkbh5 (alkB homolog 5, RNA demethylase)
- alkbh6 (alkB homolog 6, nucleotide demethylase)
- alkbh8 (alkB homolog 8, tRNA methyltransferase)
- alox5a (arachidonate 5-lipoxygenase a)
- asph (aspartate beta-hydroxylase)
- bbox1 (gamma-butyrobetaine hydroxylase 1)
- ch25h (cholesterol 25-hydroxylase)
- ch25hl1.1 (cholesterol 25-hydroxylase like 1, tandem duplicate 1)
- ch25hl1.2 (cholesterol 25-hydroxylase like 1, tandem duplicate 2)
- cmah (cytidine monophospho-N-acetylneuraminic acid hydroxylase)
- degs2 (delta 4-desaturase, sphingolipid 2)
- dohh (deoxyhypusine hydroxylase/monooxygenase)
- fa2h (fatty acid 2-hydroxylase)
- fads2 (fatty acid desaturase 2)
- fads6 (fatty acid desaturase 6)
- fto (FTO alpha-ketoglutarate dependent dioxygenase)
- hif1an (hypoxia inducible factor 1 subunit alpha inhibitor)
- hmox1a (heme oxygenase 1a)
- hmox1b (heme oxygenase 1b)
- hmox2b (heme oxygenase 2b)
- hspbap1 (HSPB1 associated protein 1)
- jmjd4 (jumonji domain containing 4)
- jmjd6 (jumonji domain containing 6, arginine demethylase and lysine hydroxylase)
- kdm1a (lysine demethylase 1a)
- kdm1b (lysine demethylase 1B)
- kdm2aa (lysine demethylase 2A a)
- kdm2ab (lysine demethylase 2A b)
- kdm2bb (lysine demethylase 2B b)
- kdm3b (lysine demethylase 3B)
- kdm4aa (lysine demethylase 4A a)
- kdm4ab (lysine demethylase 4A b)
- kdm5a (lysine demethylase 5A)
- kdm5ba (lysine demethylase 5Ba)
- kdm5bb (lysine demethylase 5Bb)
- kdm5c (lysine demethylase 5C)
- kdm6a (lysine demethylase 6A)
- kdm6al (lysine (K)-specific demethylase 6A, like)
- kdm6ba (lysine demethylase 6Ba)
- kdm6bb (lysine demethylase 6B b)
- kdm7aa (lysine demethylase 7A a)
- kdm7ab (lysine demethylase 7A b)
- kdm8 (lysine demethylase 8)
- kmo (kynurenine 3-monooxygenase)
- mical1 (microtubule associated monooxygenase, calponin and LIM domain containing 1)
- mical2a (microtubule associated monooxygenase, calponin and LIM domain containing 2a)
- mical2b (microtubule associated monooxygenase, calponin and LIM domain containing 2b)
- mical3a (microtubule associated monooxygenase, calponin and LIM domain containing 3a)
- mical3b (microtubule associated monooxygenase, calponin and LIM domain containing 3b)
- moxd1 (monooxygenase, DBH-like 1)
- moxd1l (monooxygenase, DBH-like 1, like)
- msmo1 (methylsterol monooxygenase 1)
- nos1 (nitric oxide synthase 1 (neuronal))
- pam (peptidylglycine alpha-amidating monooxygenase)
- pdcl (phosducin-like)
- phf2 (PHD finger protein 2)
- phf8 (PHD finger protein 8)
- phyh (phytanoyl-CoA 2-hydroxylase)
- ptgs1 (prostaglandin-endoperoxide synthase 1)
- riox1 (ribosomal oxygenase 1)
- riox2 (ribosomal oxygenase 2)
- scd (stearoyl-CoA desaturase (delta-9-desaturase))
- scdb (stearoyl-CoA desaturase b)
- si:dkey-10o6.2 (si:dkey-10o6.2)
- si:dkey-239i20.2 (si:dkey-239i20.2)
- sqleb (squalene epoxidase b)
- tet1 (tet methylcytosine dioxygenase 1)
- tet2 (tet methylcytosine dioxygenase 2)
- tet3 (tet methylcytosine dioxygenase 3)
- th2 (tyrosine hydroxylase 2)
- tmlhe (trimethyllysine hydroxylase, epsilon)
- tph2 (tryptophan hydroxylase 2 (tryptophan 5-monooxygenase))
- tyr (tyrosinase)
- tyw5 (tRNA-yW synthesizing protein 5)
- ubiad1 (UbiA prenyltransferase domain containing 1)
- zgc:92275 (zgc:92275)
